Signature: Stomach_Wang10_112genes
Species: Homo sapiens
Database: GeneSigDB
Description: Table S1 Annotated genes with down-regulated expression in PTP1B?siRNA-treated cells compared with control?siRNA-treated cells
Tissue: Stomach
Study organism: Human
Platform: Agilent_HumanGenome
Source paper: PMID 20388125, TableS11

Genes (108):
A1BG, A2M, ADGRF5, ASTN1, ATCAY, BMP8A, BPIFB6, CAPN10, CD1E, CDHR1, CGREF1, CHIT1, CHRM4, CLEC11A, CNGB3, CNTNAP3, COL11A1, COL7A1, DACH1, DERL3, DKK4, DLG2, EBI3, EDN2, FCAR,
FHL1, FMR1NB, FPR3, GABRA4, GALNT17, GDPD4, GLRA3, GPX2, HAAO, HAVCR1, HOXB13, HTR1E, IGKC, IL17RB, IL32, IL36R, IL7R, IRX3, KCNH6, KRT6B, LRRC43, LTB, MAGEE1, MMP9, MRGPRX1,
MYH2, NLRP7, NNT, NPY5R, NRAP, NRCAM, NXNL2, OBP2B, OLAH, OR10H3, OR10H4, OR1S2, OR56B1, PARP8, PCDHB1, PDE4DIP, PFN2, PGAP1, PHB1, PIK3C2G, PKHD1, POU4F1, PPID, PPM1L, PRND,
PTCHD1, PTH1R, PTP4A3, PTPN1, RAP1GAP2, ROS1, S100A7A, SIGLEC12, SLC26A10P, SLC26A3, SLC28A2, SLC45A1, SLFN11, SLURP1, SNTG2, SORCS2, SOX10, SPAG11B, SPTB, SYN1, SYT6, TAC1, TAS2R1, TFPI2, TIGD1,
TM4SF1, TMCC2, TP53INP1, UPP2, USP33, VN1R5, WFDC2, ZNF596
